Organism: Mus musculus
Source: Rat Genome Database disease ontology annotations
Evidence codes: IAGP association of genotype and phenotype; ISO sequence orthology

Genes annotated directly (1):
- Agrn (agrin): IAGP from MouseDO; ISO from OMIM; ISO from ClinVar PMID:16199547

Disease: congenital myasthenic syndrome 8
A congenital myasthenic syndrome characterized by autosomal recessive inheritance of prominent defects of both the pre- and postsynaptic regions and muscle weakness that has material basis in homozygous or compound heterozygous mutation in the AGRN gene on chromosome 1p.
Identifier: DOID:0110657
Synonyms: CMS8; CMSPPD; congenital myasthenic syndrome 8 with pre- and postsynaptic defects; congenital myasthenic syndrome due to agrin deficiency; congenital myasthenic syndrome, with pre- and postsynaptic defects
Parent terms: is a autosomal recessive disease; is a congenital myasthenic syndrome
